GOBP_BLOOD_COAGULATION_INTRINSIC_PATHWAY
Homo sapiens, MSigDB 2026.2.Hs, GO biological process

blood coagulation, intrinsic pathway

Exact source: GO:0007597

Members (13):
- F3 (coagulation factor III, tissue factor)
- GP5 (glycoprotein V platelet)
- GP9 (glycoprotein IX platelet)
- GP1BA (glycoprotein Ib platelet subunit alpha)
- F12 (coagulation factor XII)
- FLNA (filamin A)
- KLKB1 (kallikrein B1)
- F9 (coagulation factor IX)
- GP1BB (glycoprotein Ib platelet subunit beta)
- APOH (apolipoprotein H)
- F8 (coagulation factor VIII)
- F7 (coagulation factor VII)
- F11 (coagulation factor XI)
